Gene list: NR3C1
Species: Homo sapiens
Database: Harmonizome dataset ChEA Transcription Factor Targets
Description: nuclear receptor subfamily 3, group C, member 1 (glucocorticoid receptor). This gene encodes glucocorticoid receptor, which can function both as a transcription factor that binds to glucocorticoid response elements in the promoters of glucocorticoid responsive genes to activate their transcription, and as a regulator of other transcription factors. This receptor is typically found in the cytoplasm, but upon ligand binding, is transported into the nucleus. It is involved in inflammatory responses, cellular proliferation, and differentiation in target tissues. Mutations in this gene are associated with generalized glucocorticoid resistance. Alternative splicing of this gene results in transcript variants encoding either the same or different isoforms. Additional isoforms resulting from the use of alternate in-frame translation initiation sites have also been described, and shown to be functional, displaying diverse cytoplasm-to-nucleus trafficking patterns and distinct transcriptional activities (PMID:15866175). [provided by RefSeq, Feb 2011] (NCBI Entrez Gene Database, 2908)
Link: http://www.ncbi.nlm.nih.gov/gene/2908
Set type: transcription factor
Association: target gene-transcription factor associations from low-throughput or high-throughput transcription factor functional studies
Measurement: association by data aggregation

Genes (1829):
GPR65, SLC60A1, LIMCH1, FANCC, CNOT6L, C9orf43, SEC24C, CENPK, TNFSF13B, DAD1, FSHR, SBK1, ZNF615, DPP4, RET, TNS3, FAM168A, NIPAL2, HYDIN, MEGF9, DNASE2B, GALNT15, EEFSEC, LRMDA, MCF2L,
TAFA5, LINC02915, ADGRA2, CUEDC1, SMIM3, PITX2, TPD52, SLC1A4, NELL2, RGL1, PRR5, P3H2, ULK4, BMP4, AKAP12, TAB2, INSIG2, TIAM2, MIR548Q, RHOB, PSG6, MYO16, TOM1, DISP2, KCNAB1,
BTG1, UQCRFS1, CBX8, AGPAT3, SNX13, NREP, NMBR, CNGA3, MRPL46, CAVIN3, YWHAQ, SSPN, TOX3, HIVEP2, ZNF667, GAP43, RLF, PDE7B, UBE2G2, PCDH12, SPINK8, TMEM268, LRP1B, RETREG1, EFEMP1,
NR2F2, SLC18A1, PITRM1, CLXN, GPAM, ADRA1B, HAPLN2, ANGPTL5, ABTB3, RFX8, CDC42EP3, BUB3, TCF12, LDLR, CDK20, NELL1, CBR4, GSS, HBS1L, POLR1F, LIMK1, BARX1, NRP1, TSPAN5, MAPK3,
ALOXE3, CCL11, B4GALT1, GRIK4, TIGD2, NHLRC3, CLRN3, ATIC, PPA2, OSBPL5, BAK1, LINC00472, SAMD4A, PPP1R2, ARFGEF2, HDAC8, C1D, SPECC1L, TMPRSS5, PDE3A, ITPK1, TUT4, PRR16, GUCY1A1, CLK3,
SULT1B1, RILPL1, XTBD1, INSC, PREX1, ACTBL2, FLRT2, S100A6, NEURL1, NCR3LG1, NLN, FBXO16, PKD1L1, SRPX, TSPAN18, PLXNA2, SUPT3H, MIR147A, TGIF1, KCNN3, CDH22, NRXN3, TEX15, FIGN, LINC00310,
BANP, EXTL1, RUBCNL, PKDCC, NOX1, ATP10A, MARCO, PIK3IP1, ADAMTS9, TP53BP2, SCOC, BMP3, RACGAP1, NDRG1, TBCC, CDH8, MORC1, NPTXR, ONECUT1, PHYH, SBNO1, NFIB, SMARCAL1, FUCA1, PTK2B,
POLM, SND1, PDHA2, OLFM1, GPM6B, ABCA13, ETFBKMT, AGPAT5, GMDS, APOOL, SRGAP2, STARD4, PCDH17, PEMT, CBLN1, RABGAP1L, CENPF, MIR1208, TSPAN1, LINC00477, NKAIN4, DCT, MCAM, FNBP1L, PDE6A,
EIF4E3, ZHX2, MAP4K3, RAB7A, CDC42BPA, CALCB, LOC285847, PROX1, CCDC124, RPS29, MUC13, ACHE, FAM43A, MCOLN2, LYZL1, AKR1D1, CD300E, RBM26, OR10A7, DYNLT1, XIRP2, CRY2, TLE1, PTPRJ, RALB,
ABHD11, FSTL1, CTCFL, GLIS3-AS1, PELI1, KIF26B, B3GNT2, MKLN1, PLCB4, TWIST1, ARRDC5, WHRN, ZNF143, MIOS, QTMAN, OPLAH, STK26, NAV3, DPH3, DDX3X, CHST3, ADGRF1, RPL29, FARS2, KCNA4,
SYT2, CUL3, PKP2, DKK3, ODC1, CD47, GPC5, GNG7, HSCB, PPP3CC, SWAP70, MFGE8, ANKRD20A8P, PJA2, ZNF648, CSNK1G3, CD34, CXCR6, CDH2, JADE2, KLF9, FAM53B, MAP10, PDHB, KRT80,
MIR205, NF2, SYT13, GFRA1, ENPP4, HAND2, TRERF1, UCK2, ZFYVE26, SCAF8, TEAD1, TENT5A, RAP1GAP2, KATNA1, LCA5, OXGR1, IL6ST, NPHP3-AS1, ZNF474, NT5DC2, IFT52, CTNNA1, MRPS27, NR3C1, DDIT4,
SLC2A1, IMPDH1, ZNF341, GALNT14, SMIM43, EDNRA, BOD1L1, TRARG1, SKP2, AARS2, LINC00052, CEP128, BAG3, BTN3A1, ASB4, QPCT, ENTPD6, EPHA4, STAT5B, NYX, VAPA, CDK19, PLEKHA2, KCNK9, DLG2,
TGDS, PODXL, CREB3L2, DCHS2, TFAP4, CLIC5, CCNT2, TVP23C, LZTS1, TTC32, ABCA4, CYP4F29P, ARL4C, PMVK, PRPS1, KCNJ6, PIK3R5, LOC340357, AXIN2, ARHGAP28, DNMT3L, CA12, FMOD, MIR1252, FLRT3,
FBXO21, AACS, BNC2, AKR1B10, IRX5, CHST11, MKNK2, MIR204, DPYD, PTPRO, GOLPH3, F13A1, PGLYRP3, MRPS33, THADA, PCOLCE2, RBFOX1, MRGPRG, SH3BP5, CLASP1, CRYGN, CMTM8, FAM50B, SNRK, POLR3E,
JAG1, TRPS1, CCDC85A, TOX2, POLR1D, DRC8, COPS8, PID1, RNF220, MCU, RBMS1, SNORD123, LINC02381, TCF7L2, CREG2, HELT, PPIAL4G, BRINP1, RPL21P44, CELF5, PARVA, VAV2, PPP1R14C, TBX15, ICE2,
UBASH3B, ABCG2, BMPER, VPS35, FRMD8, KLRD1, LINC00589, SIX6, CELF3, OR10T2, MOSPD2, PLB1, ZWINT, FAIM, PLEKHJ1, KCNJ2, HOGA1, FBXO8, HECTD1, SYT17, RPS12, GUCY2GP, DCDC1, GAST, NR5A2,
SLC26A3, POTEA, PPARGC1A, SPATA9, COX6A2, RNF32-DT, BCAT1, PRRX1, SLC37A1, P4HA2, SCN7A, SIK1, GOSR2, H4C8, ASCL1, PHYHIPL, ANKIB1, RFC3, GRXCR2, SLC19A4P, MIR1973, SFRP2, HDGFL1, DSPP, SYT4,
STK3, CBS, ADAM7, RAB1A, FADS6, PDS5A, SOCS3, SHCBP1L, ERCC1, C8orf48, CHRM3, TOP1, RAB11A, SAA4, NPHP1, IYD, NEK1, NFATC2, EBF1, HAUS3, E2F7, SPRY2, RAB11FIP2, SLC19A1, TOMM20,
PURG, CNDP1, NMUR2, CEBPB, LRRC27, CHN1, TSPYL2, FAM216B, DOCK5, RGS5, PIGU, CEP57L1, FAM181B, PPP3R1, TM4SF20, SPECC1, F13B, LRRC7, PRSS38, GLRA3, POU3F4, RNF217-AS1, TGFBR2, ARL4A, UMODL1-AS1,
ZNF333, SGCD, PGCKA1, METTL15, MED15, FMR1NB, SGK1, PRSS58, GNB4, SLC13A2, GYPC, ASAP1-IT1, PDK2, STK17B, ASIP, CLP1, PHF3, WAC, CYB5D2, LURAP1L, TAT, XKR6, LHFPL6, SH3BGRL2, LIG4,
RPH3AL, KCNN2, GALC, SSTR1, JOSD2, AZIN2, MTHFD2L, TFCP2L1, SIX4, SLC2A6, LRRC1, KRT8, NUB1, NKX3-2, CLDN8, POU2F1, RASGRF1, ZNF202, COX7C, FSTL5, STK24, SCG2, CPE, YPEL1, SDHAF2,
PARD6B, MIR548A3, ZMAT3, CR1L, HENMT1, STXBP5, DDX18, PCBP3, EIF4G2, OGDH, AKAP8, PKNOX1, EZH1, PPIAL4C, ZNF652, TMEM207, IRS1, ZDHHC13, SI, MYO5B, SLC30A4, APOL3, TRMT10B, SCNN1G, ZNF791,
SFRP5, ACAP2, LIAT1, FBXO11, CCDC178, SRGAP1, MLLT3, SPTBN1, PER2, URM1, FOXK1, SORL1, CHGB, RNF144A, PDGFC, GGCX, MAEL, BAIAP2L1, BDKRB2, ACBD6, SOHLH2, CTNNB1, POC1A, RTKN2, HAAO,
FOXP3, TTC17, DNAJC24, MSN, MIR585, MGARP, COMMD7, TAF1B, VAV3, PIK3R1, SEMA3E, PDLIM3, CHST4, ZBTB18, TFF3, SIX2, FAM91A1, RERG, RAB3IP, OR11H1, MATN1, KLHL3, STAG1, PPP1CC, NHS,
ZFP90, ST3GAL5, PLCL2, TSEN2, ASIC2, NDUFA10, ENPP2, PEX5L, KCNQ1OT1, TNRC6A, PNPLA5, GPM6A, PCNX2, DDR2, UBE2T, PAICS, CLEC2L, UFC1, FNDC7, ANKS6, UTP15, MIR548A2, NRP2, LARS2, FAM177B,
ALK, CD48, TAF2, BCAR3, WDFY2, RWDD3, CD82, EDN1, MYO18B, CFDP1, FBXL18, B9D1, CTTNBP2, MMD, PPP1R15B, GULP1, PLA2G2C, DAPK2, DZIP1, KLF13, SKINT1L, FBLN1, CLLU1-AS1, ZNF639, ZNF804A,
RIMS4, SP9, N4BP1, PATZ1, ASS1, PRLHR, FBXW12, C8orf34, PTAR1, TRMT10C, HTR1F, SNAI2, ARID1B, CALB1, CLPB, C11orf87, NMNAT2, NEK11, DENND4A, SERBP1, OPN4, CELA1, THY1, DRC11, DYSF,
LOC100271832, LMNTD1, NSG1, PTCHD4, ZMYND8, KLF6, SEC31A, EEA1, OTOAP1, CDH6, RCC2, NCAM1, HSBP1, TTC7B, PCDH9, CST9L, VEGFA, CRB1, SRC, KHDRBS3, RYR3, KLHL38, PDHX, H1-3, ANKEF1,
SCAF11, PLA2R1, PLIN2, ACYP2, PRKAG3, AGTPBP1, RHOU, ARIH2, NEFL, COTL1, REC114, EFR3A, ACSL5, H2AC6, HIPK2, TACC2, PPP1R12B, CYP7B1, MAOA, NFIC, ISL1, BCAS3, LMO7, OXR1, LINC00474,
CCDC93, ARG2, FGF12, TGFBI, BLK, DTNA, KRT85, STK25, ACTR3B, HAO1, CTDSPL, C1QTNF1, MAPK10, ARL3, EIF2AK4, SLC9A8, MAP3K7, SPATA17, IL4R, AKAP19, HOXD1, NOCT, CAPN5, GSN, MIR622,
EZR, PABPC1P2, ADCY8, SLC23A1, COL23A1, NCKIPSD, AGFG2, CDKN1A, C2orf69, P2RY1, LOC643486, BRINP3, RIC8B, CYP51A1, YPEL5, CDK18, VCF1, PROKR1, SIPA1L1, SLITRK1, CAMK1D, BCL2L10, CXCL12, PTPN4, SERPINA9,
PRKX, ARVCF, CIITA, ADAM32, MRPL1, SMS, MSI2, FOXP1, MAB21L1, EXPH5, ZEB2, INTS10, NRG1, SYTL2, HECTD2, SNAPC1, FILIP1, CHD2, PPIAL4F, MAN1A1, CDK5RAP2, CTAGE1, SULF2, TRIM43B, CCL4L1,
ADD3, SH2D4A, GUCY2D, AKR1B1, TBC1D2B, BOD1L2, RUMY4, EDNRB, YWHAZ, EBF3, PWWP2A, ATG7, JCAD, CRY1, NYAP2, EHF, CMAHP, PLEKHA7, ABHD15, SYBU, SMPD3, CLDN19, GNAQ, VPS8, NDUFA12,
ZFP36, UNC5B, PARG, UBE2NL, EIF3H, PAH, CALCRL, REEP3, CERS6, SLC45A4, TMSB4XP8, TUBA3E, SDC4, TENM2, CCDC138, NGFR, CIMIP2C, PPP2R5C, GOPC, EPB41L3, TPRA1, APLNR, SPIRE1, PRSS53, F3,
GCM1, ZBTB14, TES, CTH, MIR938, SNX7, ALDH1A1, TOX, CLCA4, PLEKHG7, SPAM1, NDUFB1, CXCR5, ATP7A, ZDHHC18, ZNF133, SLC46A3, CAMK2D, DRG1, SLC4A4, CYSLTR2, MYH11, UBASH3A, DIRAS2, PRIMA1,
EDDM3A, ZNF703, PRKDC, ID1, TBX3, FGFR4, NPHP3, AREL1, CHD9, PLA2G4A, SRPK2, RGS18, DOK7, FGGY, UBE2E2, TEKT3, MAN2A1, TLCD2, DUSP1, HEATR3, RAPGEF2, ABLIM3, GALK2, SPAG16, MAP1B,
FOXO3, ZC3H12C, CDKL3, ID3, PROC, HS3ST5, C1GALT1, MGST2, ILDR2, PPARGC1B, CRELD2, PWWP3B, SPRED2, SEL1L3, PAFAH1B1, B3GALT2, EEIG1, CPEB4, SPDYA, SFTPB, MEIS2, SRPK1, PCBD1, TGOLN2, NTRK2,
NOL10, TRHDE, SUGCT, IGFBP3, IRF8, HAND1, PTPRS, SLIT2, ICA1, PIM1, MRPL48, PDLIM4, CUX1, COL5A2, BCAS4, CDK1, CHRNA7, BCL6, KLHL29, CHAT, STOML3, NRCAM, SMYD2, DNASE1L3, CDK5R2,
TRPM3, APCDD1, CFAP300, MAIP1, PTPRZ1, IL20RA, FAM167A, PPDPFL, GNG10, ELP3, IRS2, RBBP6, LAT, PPP1R1C, RAB3C, KDR, CYB5B, PPP6R3, DNAJC10, SLC2A9, MIR1296, ATXN1, URB1, RPL38, MRPS18A,
NANOS3, STK32C, POU2AF2, DLG5, DKK1, KIRREL1, CPNE5, HTR1D, RAVER2, PIAS1, HAS2-AS1, CDPF1, ISOC1, ENTHD1, COQ10B, NALCN, ELMOD1, SLITRK6, RYBP, MIR595, UCHL1, BCL9L, DPYSL2, HAVCR1, CXCL2,
AGFG1, NRG2, CNMD, FAN1, RGPD8, AZIN1, IL1RAPL2, DDAH1, MKNK1, DDOST, RASAL2, FAM157A, FAM117B, PROSER1, CLMP, CYB5A, PTPRG, STC2, MAP2K3, YWHAH, BEST3, SLC16A10, MARCHF10, ASAP1, ACTL7B,
WDHD1, SLC13A1, WWC1, EXT1, MIR635, FAT3, TPBG, KCNMB3, SLC30A5, RCN1, GRIA1, DAP3, GDF6, LHPP, ISX, LRRFIP2, ANKRD50, MYT1L, PTGR2, TP63, GAL, BLOC1S6, ZFAND5, TRPC1, TMEM67,
RACGAP1P1, SH3GLB1, KBTBD11, NECTIN3, CRADD, RNF217, UACA, DIO2, UNC5C, PLCE1, KLK8, VAMP8, BCL2L1, LONRF3, SHISA9, HOXC4, DLEU7, TLE3, RPS6KC1, FARSB, FIP1L1, GUCA1A, LRRC55, IBSP, SPATA31C1,
RPP14, NT5C2, APAF1, DNM3, LINC00158, ZC3H7B, ACACA, CSGALNACT2, DAZL, CCN2, RAB22A, ST7, ARL9, SPATA2, GFOD1, ANKRD28, SSRP1, LARGE1, SLTM, TNC, CARD6, HMHB1, NEO1, LCN2, FERMT2,
SESN3, SLC25A24, COLQ, NBPF15, NTSR1, ARMC3, C9orf50, IKZF2, SARDH, PCSK1, FAM234B, C1QTNF7, PPM1A, TBL1XR1, CHRM2, MAN2B1, RAPH1, SYK, DIRC3, KCNMA1, WLS, CDCA7, BTRC, DAOA, GUCY1B2,
SUCLA2, C15orf40, SPTLC1, RCOR3, DENND3, MIX23, CBLN2, MT2A, KCNH2, SH3GL3, LYPLA1, PHLDA1, SGMS1, HPCAL1, CYYR1, PDE4B, MCM6, PON2, SORCS3, HTR2A, ROR1, ADAM10, ZNF706, STX4, LOC153910,
CEP112, ZNF462, SMARCA2, P2RX2, CD2, TRAPPC9, CDH11, CHML, SORCS1, NME7, AMPD3, MROH1, SARS1, CCDC33, CD320, RAD51B, KLF7, NEMF, TNR, ACSM3, NMS, SH3BP4, PLPP3, ANKRD1, LINC02872,
SLC4A8, TMEM132B, SPRED1, MRM1, REPS2, MROH9, LOC100130872, ZFAT, CLTRN, SLC38A8, SOBP, DGLUCY, ZDHHC17, THRSP, ATOH8, SOCS1, DIP2B, EPHA5, MIR675, SNX8, CLPX, TIPARP, PRKCE, MIR1913, HLX,
TRPM2, SLC39A10, CSRNP3, OSTC, CSNK1E, EPHB2, TFF2, ERGIC1, KLF14, MAP3K20, SHOX2, ADAT2, DYRK2, BTNL3, ITGA1, SOST, ZBTB16, HMX1, AKR1B15, PTPN1, MPHOSPH9, SLIT3, ATF1, CBX4, CIBAR2,
LOC648691, CYB561, TRIB1, FBXO33, SV2B, MIR296, GPR35, BEGAIN, ZNF674, MIR944, RPL39L, PPIL1, CFAP95, TMEM138, SETBP1, CTDP1, SPDL1, AZU1, TNFRSF13B, SHC4, LAMP5, DDHD1, FHDC1, PPFIBP2, ADAMTSL2,
DAB2, PLEKHH1, DNAJA3, PLGRKT, KIF2B, WNT7B, SENP8, RXRG, GRAMD2B, ZFP36L2, BMPR1B, DHX8, LGI1, GARIN4, CDHR3, DHX35, MYRF-AS1, PRSS27, SLC9A4, MNAT1, APOB, AQP1, SLC1A1, DCPS, FN1,
CYTH3, PKIA, OPRM1, ETAA1, TLR7, LDLRAD3, ITPR2, GJA5, TRIM42, IFT88, ID2, COQ8B, SANBR, CHGA, NR2E3, ANKRD30A, TIMP4, PADI1, JADE1, CDIN1, MAP2K5, FMC1, MREG, SIL1, TLL1,
EPAS1, MUSK, SMTN, GMIP, SCUBE1, LINC00222, LOC285627, CDON, UBE2E1, LUC7L2, COMMD10, ERN1, CHRNA1, FURIN, ALDH18A1, IPO5, RIPPLY3, MUC12, PUM2, SCARNA20, PNKD, MYOM1, N4BP2L1, CHST1, RUSC2,
SRP9, CDADC1, PCNX1, NTNG1, DEFB115, LEMD3, DEGS2, BBX, RAPGEF5, ADCK1, PTPRM, CACNA1C, CAPG, OTUD3, MBIP, EPB41L2, GSDMC, CHEK2, MED10, INPP5F, PCSK9, FOXI1, EGLN3, NOVA1, SCD,
PRL, TYRP1, USP13, EIPR1, BTBD2, HLCS, IRX4, ELAVL4, DCAF5, CD109, FOXB2, SYT1, CHD1, GRB10, PDHA1, FGF4, WSB1, RAD23B, MIR2053, MTPN, MYOCD, SSBP3, CROCC, MLIP, BRCA1,
FNDC3A, GNL3L, ASB9, CD9, B4GALT5, KATNAL2, NSMAF, CCER1, GRID2, ARRDC2, STMN1, MTUS1, TMX4, BRI3BP, LOC100126784, NDUFS4, HS6ST3, DAPL1, NCOA6, HACE1, GK5, PICSAR, MIR101-2, LOC389033, C5orf58,
MLF1, MMAB, MID1IP1, UBR2, AHCYL2, AGO2, CETP, FAM161B, HPSE2, CCDC122, RAB28, TRMT11, APBB2, SLC2A10, FOXK2, ARHGEF26, ERCC6L, APOBEC3F, TRIM72, ALDH7A1, KYNU, ACAA2, TMTC1, VMP1, EFNA5,
GCH1, AKAP11, CYTH1, LOC100128076, SPRY4, GAB2, MAP3K1, VPS37D, SERINC2, CAMK1G, WNK2, CIDEC, EPRS1, TECTB, RASGRP1, MIR569, PPP2R3A, PLSCR4, GLI2, DGKH, CNKSR3, SPTSSA, NFKBIA, TULP4, RABGGTA,
NUCB2, KCNQ3, ADAMTS12, LINC02877, SOX1, RTP1, KCNG1, GUCY2C, ST8SIA4, RPGR, ZNF438, DACT1, USP30, DPP10, CITED2, SYNRG, GATB, RAPGEF1, NSMCE2, KLF12, RBL2, GARIN2, NT5C3B, PER1, ACCSL,
IRAK2, ADRA2B, USP46, CARTPT, EEPD1, ST3GAL1, ACKR3, FOXQ1, SP110, SPTB, ADRA1A, LGI2, MAFB, FOXO1, BZW1P2, CRNKL1, GATA3, BOD1, PC, FBXW7-AS1, FA2H, LOC286094, VAPB, ENTREP2, HTR1A,
EID3, LINC00113, RSRC1, DIS3L, ADK, HCN1, TDO2, DSCR9, IL36RN, POLDIP3, CNKSR2, URB2, BPNT2, SLC30A10, CHCHD3, PDZD2, SHANK2, SORBS3, TMEM164, SLC5A5, NEDD4L, FRK, SLA, KCNA3, H2BC8,
GRHL2, WIPF1, FGF14, GPC6, GUCA1C, ASXL2, GFRA2, PPP3CA, CHST9, PDLIM5, LITAF, ECE1, LMCD1, BTBD3, MRAP, USP39, SHLD2, GPN2, SALL1, CD83, SCARA5, FGF2, SMAD6, RAMAC, PMFBP1,
GADD45B, PLIN3, SQOR, SMARCD1, LOC286238, NOX3, SULT1C3, PDIA6, MON1B, KCNC1, CAND1, PLPP7, MBOAT2, HARBI1, FAM30A, DUSP5, GRIA2, MORF4, BCO1, KCNH6, ZNF385B, DCBLD2, LRATD1, NKD2, CX3CR1,
ZNF608, BBS2, DPT, HPVC1, EPHA2, CLDN12, VMA22, CDH19, RTL6, H3-5, JAKMIP2, TMTC3, SLCO2B1, CPO, CDC14C, SLC22A2, DOK1, MDH1, PEX7, SH3PXD2B, ELMO2, JAM3, BMAL1, TTC12, DLX3,
ADI1, E2F3, GJD4, AGMO, CADPS, COL1A2, EID1, C17orf67, EEF2K, TMEM170B, MIR1-2, SCN3B, CXCR2, CFAP73, CAMKK2, CPEB2, TRDN, ASAP2, MACROH2A1, LRBA, MIR1200, N4BP2L2, KCNH1, TBX18, GGACT,
CERK, TSPYL1, NFASC, JPH2, ADGRL2, RERE, KRT77, ANGPTL1, SDK2, SEMA5A, PFDN1, DCN, DNAJC6, TICAM2, FOXR1, HAS2, ZNF32, GCNT3, JPH3, SPP2, KCTD12, DAP, MIR1231, WRNIP1, SNAP25,
ATP13A4, TXNRD3, TAOK3, MRPS30, MED27, GOLGA5, XPR1, ARMC7, HMGN2, IFI44, RAB8B, CORIN, KAT14, ADTRP, UBL3, PAX3, RNF125, LOC284788, HIP1, DDC, NFIX, ATAD2B, FZD6, MAP7, SPTLC3,
CPSF6, SLC29A3, CHRD, P2RY12, NSUN7, TTC39B, POM121L1P, LMX1B, MBNL1, FAM13A, EPS8, ADAMTS2, TANK, MIRLET7D, SLC36A1, EBF2, WT1, IRX2-DT, MLN, DUSP4, PLA2G2E, DPYSL3, INTU, KRTAP10-11, PRCC,
TTC8, RIMBP2, CCDC171, ATXN10, DUSP6, IRX6, CDC25A, RNGTT, PNPLA3, PPP1R3C, SLAMF9, ZBTB20, DGAT2, PANX1, CNOT9, NPY4R, BAMBI, ZFP36L1, SLC6A2, NKAIN2, LOC100289673, PLAU, RANBP2, GSE1, PRR7,
EDN2, GIPC2, PPFIA2, ABCD3, USP25, ANKRD6, NWD1, MTSS1, MRPS11, TMEM250, SLC5A7, KIT, IFT57, LINGO4, MAPKAPK2, ST6GALNAC3, KCNC2, FEM1B, EIF3F, CTSD, ARHGEF28, KCNQ2, TH, TNNC1, MYSM1,
RUNX3, LIMA1, BRINP2, SIX3, CEMIP2, MYCBP2, E2F6, CD163, NRG4, TSC22D3, PAPOLG, POR, MIR548F1, FKBP8, RPS4Y2, SCNN1B, NEBL, OGFOD2, FAT1, PSAT1, IL6R, BUB1, LINC00320, LPAR1, BRIP1,
SLC22A3, CDKN3, PAK2, DRAM1, ZEB1, WDFY3-AS2, PITPNB, FRY, CFHR2, SHANK1, APOL6, NR3C2, PEDS1, SH3TC2, NRK, TMPRSS15, GRIA3, FOXD2, LIG1, FCRL2, GSTM3, CCDC181, CLEC16A, SERP2, CLDN10,
MIR564, ESRRG, TOM1L1, STK39
